# Charcot-Marie-Tooth disease dominant intermediate A

Organism: Danio rerio
Source: Alliance of Genome Resources disease annotations
Evidence codes: IEA electronic annotation

A Charcot-Marie-Tooth disease intermediate type that has material basis in variation in the region 10q24.1-q25.1.

Associated genes (1):
- gbf1 (golgi brefeldin A resistant guanine nucleotide exchange factor 1): implicated via orthology, IEA based on GBF1 (Hsa)

Identifier: DOID:0110202
Synonyms: autosomal dominant intermediate Charcot-Marie-Tooth disease type A; axonal Charcot-Marie-Tooth disease, type 2GG; Charcot-Marie-Tooth neuropathy, dominant intermediate A; Charcot-Marie-Tooth neuropathy, type 2GG; CMT2GG; CMTDIA
Parent terms: is a Charcot-Marie-Tooth disease intermediate type; is a autosomal dominant disease
